gonadal ridge hypoplasia
Mus musculus, Mouse Genome Informatics, Mammalian Phenotype annotations of single-gene genotypes

decrease in the number of normal cells in normal arrangement in the gonadal ridge, typically resulting in decreased size

Identifier: MP:0011412
Synonyms: hypoplastic genital cord; hypoplastic genital ridge; hypoplastic gonadal ridge
Parent terms: is a abnormal gonadal ridge morphology

Genes whose perturbation gives this phenotype (3):
- Mycn (Mycn proto-oncogene, bHLH transcription factor): Mycn<tm1Par>/Mycn<tm1Par> PMID:1459449
- Emx2 (empty spiracles homeobox 2): Emx2<tm1Sia>/Emx2<tm1Sia> PMID:9165114
- Osr1 (odd-skipped related transcription factor 1): Osr1<tm1Jian>/Osr1<tm1Jian> PMID:16223478
